Organism: Homo sapiens
Source: DSigDB
Evidence: ChEMBL activity

Targets (10):
- CYP2C19 (cytochrome P450 family 2 subfamily C member 19): AC50 12589.2 nM; Potency 12589.3 nM
- MTOR (mechanistic target of rapamycin kinase): Potency 3689.8 nM; Potency 5211.9 nM
- TP53 (tumor protein p53): Potency 12589.3 nM
- CYP2C9 (cytochrome P450 family 2 subfamily C member 9): AC50 1584.89 nM; Potency 1584.9 nM
- DRD1 (dopamine receptor D1): Potency 4610.6 nM
- KDM4E (lysine demethylase 4E): Potency 19952.6 nM
- CYP3A4 (cytochrome P450 family 3 subfamily A member 4): AC50 3162.28 nM; Potency 3162.3 nM
- ALOX15 (arachidonate 15-lipoxygenase): Potency 3981.1 nM
- MAPT (microtubule associated protein tau): Potency 14125.4 nM
- KDM4A (lysine demethylase 4A): Potency 35481.3 nM

Compound: N-Oleoyldopamine
